Organism: Homo sapiens
Source: miEAA, miRTarBase mature

microRNAs (3):
- hsa-miR-124-3p
- hsa-miR-331-3p
- hsa-miR-16-5p

microRNA set: SMPD4
